negative regulation of mesenchymal stem cell differentiation
Homo sapiens, Gene Ontology annotations

Any process that stops, prevents or reduces the frequency, rate or extent of mesenchymal stem cell differentiation.

Identifier: GO:2000740
Parent terms: is a negative regulation of stem cell differentiation; is a regulation of mesenchymal stem cell differentiation
Regulates: negatively regulates mesenchymal stem cell differentiation
Child terms with annotated genes: negative regulation of amniotic stem cell differentiation (1)
Aspect: biological process
Evidence codes: IMP mutant phenotype

Genes annotated directly (2):
- GSK3B (glycogen synthase kinase 3 beta): involved in, IMP (occurs in mesenchymal stem cell of the bone marrow) PMID:24023731
- REST (RE1 silencing transcription factor): involved in, IMP PMID:18570921
